GO term: spindle organization
Species: Caenorhabditis elegans
Database: Gene Ontology annotations
Description: A process that is carried out at the cellular level which results in the assembly, arrangement of constituent parts, or disassembly of the spindle, the array of microtubules and associated molecules that forms between opposite poles of a eukaryotic cell during DNA segregation and serves to move the duplicated chromosomes apart.
Identifier: GO:0007051
Synonyms: spindle organisation
Parent terms: is a microtubule cytoskeleton organization; is a cell cycle process
Child terms with annotated genes: meiotic spindle organization (16); mitotic spindle organization (43); astral microtubule organization (10); spindle assembly (31); spindle disassembly (5); spindle elongation (16)
Aspect: biological process
Evidence codes: IBA biological aspect of ancestor; IEA electronic annotation; IMP mutant phenotype

Genes annotated directly (4):
- F54A3.2 (TOG domain-containing protein): involved in, IEA
- T08D2.8 (TOG domain-containing protein): involved in, IEA
- zyg-9 (Zygote defective protein 9): involved in, IMP PMID:9606208; IEA
- aspm-1 (Calponin-homology (CH) domain-containing protein): involved in, IBA

Further genes annotated to more specific terms (62):
- air-1 (Aurora kinase)
- air-2 (Aurora/IPL1-related protein kinase 2)
- atx-2 (Ataxin-2 homolog;Sm domain-containing protein)
- bir-1 (Chromosomal passenger complex protein bir-1)
- bir-2 (Baculoviral IAP repeat-containing protein bir-2)
- bmk-1 (Kinesin-like protein)
- bub-1 (Mitotic checkpoint serine/threonine-protein kinase bub-1)
- cdc-14 (Tyrosine-protein phosphatase cdc-14)
- cdc-25.1 (M-phase inducer phosphatase cdc-25.1)
- cdc-48.1 (Transitional endoplasmic reticulum ATPase homolog 1)
- cdc-48.2 (Transitional endoplasmic reticulum ATPase homolog 2)
- cls-1 (Protein CLASP-1)
- cls-2 (Protein CLASP-2;TOG domain-containing protein)
- cls-3 (Protein CLASP-3)
- csc-1 (Chromosome segregation and cytokinesis defective protein 1)
- cul-2 (Cullin-2)
- cyk-4 (Rac GTPase-activating protein 1)
- dcn-1 (Defective in cullin neddylation protein 1)
- dhc-1 (Dynein heavy chain, cytoplasmic)
- dnc-2 (putative dynactin subunit 2)
- dnc-6 (Dynactin subunit 6)
- ebp-1 (microtubule End Binding Protein)
- ebp-2 (Calponin homology domain-containing protein)
- ebp-3 (EB1 C-terminal domain-containing protein)
- efhc-1 (DM10 domain-containing protein)
- gip-1 (Gamma tubulin complex component protein N-terminal domain-containing protein;Gamma-tubulin complex component)
- gpr-1 (G-protein regulator 1)
- gpr-2 (G-protein regulator 2)
- hcp-1 (HoloCentric chromosome binding Protein)
- hcp-2 (HoloCentric chromosome binding Protein)
- hcp-3 (Histone H3-like centromeric protein hcp-3)
- hcp-4 (HoloCentric chromosome binding Protein)
- him-10 (Kinetochore protein Nuf2 homolog)
- klp-15 (Kinesin motor domain-containing protein)
- klp-18 (Kinesin motor domain-containing protein)
- klp-19 (Kinesin-like protein klp-19)
- klp-7 (Kinesin-like protein)
- knl-1 (Outer kinetochore KNL1 complex subunit knl-1)
- let-711 (CCR4-NOT transcription complex subunit let-711)
- let-92 (Serine/threonine-protein phosphatase 2A catalytic subunit)
- lin-5 (Spindle apparatus protein lin-5)
- lis-1 (Lissencephaly-1 homolog)
- maph-9 (Protein maph-9)
- mei-1 (Meiotic spindle formation protein mei-1)
- mei-2 (Meiotic spindle formation protein 2)
- paa-1 (putative serine/threonine-protein phosphatase PP2A regulatory subunit)
- plk-1 (Serine/threonine-protein kinase plk-1)
- plk-2 (Serine/threonine-protein kinase plk-2)
- plk-3 (Serine/threonine-protein kinase plk-3)
- rmd-1 (Regulator of microtubule dynamics protein 1)
- rsa-1 (Serine/threonine-protein phosphatase 2A regulatory subunit rsa-1)
- rsa-2 (Regulator of spindle assembly protein 2)
- spd-1 (Protein regulator of cytokinesis 1)
- spd-5 (Spindle-defective protein 5)
- tac-1 (Transforming acid coiled-coil-containing protein 1)
- tbb-2 (Tubulin beta-2 chain)
- tbg-1 (Tubulin gamma chain)
- tpxl-1 (TPX2 domain-containing protein)
- wdr-62 (Cep57 centrosome microtubule-binding domain-containing protein;Protein kinase domain-containing protein;WD Repeat protein;WD_REPEATS_REGION domain-containing protein)
- Y71H2AM.20 (Serine/threonine-protein phosphatase 2A activator)
- zen-4 (Kinesin-like protein)
- zyg-1 (putative serine/threonine-protein kinase zyg-1)
